Organism: Homo sapiens
Source: Harmonizome dataset DISEASES Text-mining Gene-Disease Association Evidence Scores
Set type: disease
Association: gene-disease associations from automated text-mining of biomedical literature
Measurement: association by text-mining

Genes (65):
- JAG1 (jagged canonical Notch ligand 1)
- NOTCH2 (notch receptor 2)
- NOTCH2NLA (notch 2 N-terminal like A)
- NOTCH1 (notch receptor 1)
- RFNG (RFNG O-fucosylpeptide 3-beta-N-acetylglucosaminyltransferase)
- ZNF708 (zinc finger protein 708)
- ZNF138 (zinc finger protein 138)
- RBPJ (recombination signal binding protein for immunoglobulin kappa J region)
- ZBTB35 (zinc finger and BTB domain containing 35)
- DLL3 (delta like canonical Notch ligand 3)
- MESP2 (mesoderm posterior bHLH transcription factor 2)
- HEY2 (hes related family bHLH transcription factor with YRPW motif 2)
- ATP8B1 (ATPase phospholipid transporting 8B1)
- MFNG (MFNG O-fucosylpeptide 3-beta-N-acetylglucosaminyltransferase)
- GNLY (granulysin)
- ZNF132 (zinc finger protein 132)
- PAX1 (paired box 1)
- ZNF133 (zinc finger protein 133)
- UTP4 (UTP4 small subunit processome component)
- ZNF143 (zinc finger protein 143)
- ABCB11 (ATP binding cassette subfamily B member 11)
- PLCB4 (phospholipase C beta 4)
- ABCB4 (ATP binding cassette subfamily B member 4)
- BAAT (bile acid-CoA:amino acid N-acyltransferase)
- POFUT1 (protein O-fucosyltransferase 1)
- NOTCH3 (notch receptor 3)
- LFNG (LFNG O-fucosylpeptide 3-beta-N-acetylglucosaminyltransferase)
- NOTCH4 (notch receptor 4)
- ZNF148 (zinc finger protein 148)
- VPS33B (VPS33B late endosome and lysosome associated)
- BMP2 (bone morphogenetic protein 2)
- LCAT (lecithin-cholesterol acyltransferase)
- DLL1 (delta like canonical Notch ligand 1)
- PLCB1 (phospholipase C beta 1)
- PPAN (peter pan homolog)
- ANPEP (alanyl aminopeptidase, membrane)
- PRKAG2 (protein kinase AMP-activated non-catalytic subunit gamma 2)
- MIR214 (microRNA 214)
- ADAM17 (ADAM metallopeptidase domain 17)
- TJP2 (tight junction protein 2)
- SIX2 (SIX homeobox 2)
- SEMG1 (semenogelin 1)
- CHGB (chromogranin B)
- MKKS (MKKS centrosomal shuttling protein)
- NR1H4 (nuclear receptor subfamily 1 group H member 4)
- GBE1 (1,4-alpha-glucan branching enzyme 1)
- DDR1 (discoidin domain receptor tyrosine kinase 1)
- APOC3 (apolipoprotein C3)
- PTER (phosphotriesterase related)
- NEUROG3 (neurogenin 3)
- HEY1 (hes related family bHLH transcription factor with YRPW motif 1)
- SERPINA1 (serpin family A member 1)
- DLL4 (delta like canonical Notch ligand 4)
- SPINK5 (serine peptidase inhibitor Kazal type 5)
- ZKSCAN7 (zinc finger with KRAB and SCAN domains 7)
- JAG2 (jagged canonical Notch ligand 2)
- HMOX2 (heme oxygenase 2)
- TBX1 (T-box transcription factor 1)
- MME (membrane metalloendopeptidase)
- KRT19 (keratin 19)
- ABCA1 (ATP binding cassette subfamily A member 1)
- WNT1 (Wnt family member 1)
- CANX (calnexin)
- HMGA1 (high mobility group AT-hook 1)
- CHIT1 (chitinase 1)

Gene set: alagille syndrome
A liver disease that is characterized by an accumulation of bile in the liver resulting from a reducted number of liver small bile ducts. (Human Disease Ontology, DOID_9245)
